Relations of Homo sapiens ZC3H10 in MSigDB transcription factor motif sets, through Pathway Commons

ZC3H10 has its expression controlled by ATF2; ATF3; CREB1; DBP; E4F1; ETS1; ETS2; FOXC1; FOXN1; GABPA; GABPB2; GTF3A; JUN; LEF1; MAX; MAZ; MEF2A; MYC; TBP; TCF3; TEAD1; TFCP2; ZBTB14; ZEB1.